Organism: Homo sapiens
Source: Enrichr library GeDiPNet 2023
Set type: genes associated with a disease
Resource: http://gedipnet.bicnirrh.res.in/

Genes (74):
- CEP55 (centrosomal protein 55)
- TCOF1 (treacle ribosome biogenesis factor 1)
- GUCY2D (guanylate cyclase 2D, retinal)
- PIBF1 (progesterone immunomodulatory binding factor 1)
- HYLS1 (HYLS1 centriolar and ciliogenesis associated)
- FLNB (filamin B)
- FREM2 (FRAS1 related extracellular matrix 2)
- TULP1 (TUB like protein 1)
- NOTCH1 (notch receptor 1)
- MSX2 (msh homeobox 2)
- ZSWIM6 (zinc finger SWIM-type containing 6)
- USP45 (ubiquitin specific peptidase 45)
- CEP120 (centrosomal protein 120)
- KIAA0586 (KIAA0586)
- GDF6 (growth differentiation factor 6)
- FLNA (filamin A)
- AIPL1 (AIP like 1 HSP90 co-chaperone)
- IMPDH1 (inosine monophosphate dehydrogenase 1)
- TCTN2 (tectonic family member 2)
- KATNIP (katanin interacting protein)
- RPGRIP1L (RPGRIP1 like)
- RPGRIP1 (RPGR interacting protein 1)
- TMEM107 (transmembrane protein 107)
- CRPPA (CDP-L-ribitol pyrophosphorylase A)
- CEP290 (centrosomal protein 290)
- RDH12 (retinol dehydrogenase 12)
- INPP5E (inositol polyphosphate-5-phosphatase E)
- ZNF423 (zinc finger protein 423)
- NPHP1 (nephrocystin 1)
- TMEM237 (transmembrane protein 237)
- IQCB1 (IQ motif containing B1)
- POLR1C (RNA polymerase I and III subunit C)
- FGFR1 (fibroblast growth factor receptor 1)
- ALX4 (ALX homeobox 4)
- CPLANE1 (ciliogenesis and planar polarity effector complex subunit 1)
- CEP41 (centrosomal protein 41)
- LCA5 (lebercilin LCA5)
- IFT140 (intraflagellar transport 140)
- NMNAT1 (nicotinamide nucleotide adenylyltransferase 1)
- CSPP1 (centrosome and spindle pole associated protein 1)
- SPATA7 (spermatogenesis associated 7)
- EOGT (EGF domain specific O-linked N-acetylglucosamine transferase)
- TMEM216 (transmembrane protein 216)
- NID1 (nidogen 1)
- AHI1 (Abelson helper integration site 1)
- ARL3 (ARF like GTPase 3)
- CEP104 (centrosomal protein 104)
- RD3 (RD3 regulator of GUCY2D)
- FGFR3 (fibroblast growth factor receptor 3)
- POLR1D (RNA polymerase I and III subunit D)
- FRAS1 (Fraser extracellular matrix complex subunit 1)
- MKS1 (MKS transition zone complex subunit 1)
- LRAT (lecithin retinol acyltransferase)
- CC2D2A (coiled-coil and C2 domain containing 2A)
- CRX (cone-rod homeobox)
- TCTN1 (tectonic family member 1)
- WDPCP (WD repeat containing planar cell polarity effector)
- ARMC9 (armadillo repeat containing 9)
- DLL4 (delta like canonical Notch ligand 4)
- RPE65 (retinoid isomerohydrolase RPE65)
- ARL13B (ARF like GTPase 13B)
- TMEM231 (transmembrane protein 231)
- TMEM67 (transmembrane protein 67)
- KCNJ13 (potassium inwardly rectifying channel subfamily J member 13)
- B9D1 (B9 domain containing 1)
- TMEM138 (transmembrane protein 138)
- B9D2 (B9 domain containing 2)
- FKTN (fukutin)
- DOCK6 (dedicator of cytokinesis 6)
- RBPJ (recombination signal binding protein for immunoglobulin kappa J region)
- GRIP1 (glutamate receptor interacting protein 1)
- ARHGAP31 (Rho GTPase activating protein 31)
- PCYT1A (phosphate cytidylyltransferase 1A, choline)
- CRB1 (crumbs cell polarity complex component 1)

Gene list: Congenital Cerebral Hernia
